PMC5828192-oncotarget-09-10818-s002.docx-0-ABL1 ABL1
Homo sapiens, Enrichr library Rummagene kinases

Study: PMC5828192
Set type: gene sets mined from supplementary tables of open-access papers
Resource: https://rummagene.com/

Genes (52):
AKT2, ASXL1, AXL, BCL2L2, BLM, CARD11, CDC73, CDK4, CHEK2, CRTC1, DAXX, DPYD, EPHB1, ERCC3, EXT1, FANCG, FLCN, FOXO3, GATA3, HCAR1, IDH1, IL2, ITGA9, KAT6B, KMT2C,
LRP1B, MAML2, MARK4, MLH1, MYCL, MYCLP1, NCOA2, NF1, NOTCH1, NUMA1, PAX7, PER1, PIK3R1, PMS1, PRKDC, RAD50, RHOH, RUNX1T1, SETD2, SMO, STK36, TCF12, TGFBR2, TNK2, UBR5,
XPA, ZNF521
